vacuolar transport (GO:0007034)
Danio rerio, FishEnrichr library GO Biological Process 2018

Set type: genes annotated to a Gene Ontology biological process

Genes (24):
ap3d1 atp6v0d1 becn1 chmp1a chmp1b chmp2a chmp2ba chmp2bb chmp3 chmp7 cln3 gosr2 igf2r pik3r4 sptbn5 vps13a vps13c vps13d vps41 vps51 vps52 vps54 vti1a vti1b
